# RCC-JW

Organism: Homo sapiens
Source: Harmonizome dataset COSMIC Cell Line Gene Mutation Profiles
Set type: cell line
Association: gene-cell line associations by mutation of gene in cell line
Measurement: gene mutation by data aggregation

cell line derived from kidney (Catalogue of Somatic Mutations In Cancer)

Genes (278):
GPC4, ATRX, METTL15, DNAH17, WASF3, OR4D1, PCBP4, ATP1A3, GALNT3, KMT2C, ATXN7L2, ZNF229, VIT, DYNC1H1, PCLO, TBC1D1, ZSCAN5C, COL6A3, SI, LRRC7, LAMA2, RFX7, ERBIN, CDHR5, GREM2,
HEATR5A, SETD2, SLX4, DPP10, MTHFR, GALNT13, CC2D1A, TMEM87B, CLASRP, KIAA1671, ANKUB1, HLA-B, PIKFYVE, POPDC2, RAB8A, FNDC1, ASPM, H4C3, TRPC3, OR5K3, NUDT16, POGZ, HMG20A, PNKP, TRADD,
ALDH9A1, MYLK3, ABCA4, TTN, TMEM132C, CENPQ, MYLK, HSPG2, APBB1IP, ACTR3, OR52J3, DST, HHATL, NOD1, MYO10, PKDREJ, OR51M1, CA2, UNC80, SLC12A4, PHOX2A, LIPM, CATSPERT, LIFR, HBG2,
BPIFB6, LPIN2, UTP20, KRT5, UTRN, ZNF234, NEURL4, ACAD10, SVOPL, MED13L, MAML3, MPHOSPH10, ERCC3, SHISA4, DUSP1, VPS13B, PPM1J, PFAS, GEMIN5, FGFR4, OR10G9, ANTXR1, UGT1A1, ZNF32, OBSL1,
WNT2B, PHRF1, POPDC1, NAA25, BRINP2, LAMA5, GAL3ST1, DCHS2, SLC6A18, TLL2, CCHCR1, COL6A6, PLOD1, ALG12, ARAP1, AKAP11, ITPRIPL2, WAPL, POLR1B, KCNK1, WASL, ARHGAP4, SIRT6, WDR81, ZNF429,
OSBP, OR7E24, IFI44, AIFM3, SIGLEC5, VHL, KRTAP5-2, EPB41L4A, PLCG2, GLIS1, NLRP8, ZNF385D, LENG8, SLFN12, MARK4, ANO4, ZNF605, ADAMTSL2, SNAP91, HOGA1, MAB21L3, HYDIN, CEP250, CNST, FLG,
CRLF1, VAT1, ARHGEF26, TUBGCP6, SLC29A1, BAHCC1, NES, MPHOSPH9, FHIP1B, FGG, F5, PIGU, MAP1B, HDAC7, SNRNP48, TRPM2, HOXB8, SIGLEC1, ATG2A, VPS13A, ADGRG4, CHAC2, PI4K2B, SLC25A10, ZMYM6,
NID1, NUP42, KCNH1, SLC22A12, GIMAP4, MUC16, MSH2, TIPE3, HECW2, KCNE1, SLF1, XKR6, DNAH8, ZNF487, TMC3, CNTN4, VWA5A, SLC8A2, FOXN4, CDHR2, ROBO1, OR52I1, PLD6, FASTKD5, MYO3B,
CRYBG3, SLC41A1, B3GALT1, EI24, MFSD1, CSMD1, ERCC4, ADAM30, ZNF35, VARS1, RBM20, RBPJL, ANKRD44, DPP4, MYH9, CHFR, INSM2, MTOR, PRRC2B, NELFA, PAX3, HIVEP1, PACSIN3, UNC13A, CMYA5,
TNFRSF21, PCDHGA5, GRXCR2, CEP290, MROH2B, ZNF407, ATP6V0E2, RAPGEF1, FCRLA, SPTBN1, PYCR2, ARFRP1, GNG12, SUGP1, WDR35, MROH1, ASB18, ASTN1, ABCB11, TAP2, EXD3, NEUROD4, PRR11, TSC22D1, HBG1,
SKIC3, ZP3, CAGE1, EHD2, TBCC, ST6GALNAC5, PLEC, FAM167A, SLC13A1, USP54, GMPS, ABCA13, GRN, SORBS2, SGSM3, STX1B, ROPN1B, CNTN2, WDR37, LRRN2, PTPN13, PPARGC1B, KANSL1, CHMP1A, N4BP2,
NFATC4, CMIP, ERRFI1
